Organism: Homo sapiens
Source: Gene Ontology annotations
Aspect: biological process
Evidence codes: IEA electronic annotation

Genes annotated directly (3):
- EDN1 (endothelin 1): involved in, IEA
- HMGCS2 (3-hydroxy-3-methylglutaryl-CoA synthase 2): involved in, IEA
- YY1 (YY1 transcription factor): involved in, IEA

GO term: response to prostaglandin F
Any process that results in a change in state or activity of a cell or an organism (in terms of movement, secretion, enzyme production, gene expression, etc.) as a result of a prostagladin F stimulus.
Identifier: GO:0034696
Synonyms: response to prostaglandin F stimulus
Parent terms: is a response to prostaglandin
